Gene set: UNC Up 281
Species: Homo sapiens
Database: Enrichr library Enrichr Users Contributed Lists 2020
Set type: gene lists contributed by users
Resource: https://maayanlab.cloud/Enrichr

Genes (244):
ABCA2, ABCA7, ABTB1, ACAD11, ACBD4, AK1, AMT, ANGPTL6, ANKRA2, ANKZF1, ANO9, AP1G2, APBB3, ARID5B, ARRDC2, ATM, BAIAP3, BASP1, BBC3, BFSP2, BMF, BTG2, BTNL9, CACNA1A, CALCOCO1,
CAPN3, CAPRIN2, CARNS1, CCDC159, CCDC88B, CCL22, CCR7, CCS, CD22, CD72, CHKB, CIMAP1B, CLCN6, CLCN7, CLSTN3, COL9A3, CORO1B, CPQ, CREBRF, CRELD1, CSF1, CTSF, CTSO, CUL9, CXCL16,
CXCR5, DENND2D, DERL3, DNAJB2, DNAJC16, DNHD1, DOCK6, DPEP2, DRAM2, DYRK1B, EFHC1, EPHB4, ESR2, EVL, EZH1, FADS3, FAM117A, FAM228B, FAM229A, FBXO10, FBXO44, FCHSD1, FCRL3, FCRL5, FGD3,
FGR, FHIT, GABARAPL1, GABARAPL3, GABBR1, GSAP, GSTM2, HCN2, HDAC10, HLA-DOA, HLA-DOB, HLA-DQA1, HLA-DQA2, HLA-DQB1, HLA-DQB2, HSBP1L1, HSF4, HVCN1, IDUA, IL11RA, IL24, IRAK2, IRF7, IRF9, IZUMO4,
KDM5D, KIFC2, KLHL6, L3MBTL1, LAMA5, LAMC3, LCN8, LENG8, LGALS1, LMBR1L, LRIG1, LSS, LTK, LYST, MAP3K12, MAP3K8, MAPK8IP3, MEI1, MICAL1, MIOX, MMP17, MOB3C, MPEG1, MS4A1, MST1,
MST1L, MTHFR, MVP, MXD4, NADSYN1, NCF2, NDFIP2, NDRG1, NDUFB8, NEIL1, NEK8, NLRC5, NLRP1, NPC2, NPEPL1, NPHP3, NPR2, NUAK2, OAS1, OBSCN, OGT, OR13A1, ORAI3, OSBPL7, P2RX1,
P2RX7, PABPC1L, PALD1, PARP10, PATL2, PBXIP1, PCBP4, PCED1A, PCMTD1, PCSK1N, PDE1B, PDE4B, PHYKPL, PIGL, PIK3IP1, PIM2, PIP5KL1, PLA2G6, PLCB2, PLEKHB1, PNISR, PPM1K, PSAP, RABEP2, RAPGEF3,
RENBP, RGL2, RGS3, RNASE6, RNPC3, S100A1, SAMSN1, SAT1, SCIMP, SEC31B, SEMA4A, SEMA7A, SERPINF1, SERPINI1, SESN3, SGSH, SIRAL2, SLC37A2, SLC75A1, SNX22, SOCS1, SORBS3, ST6GALNAC6, STARD9, STAT2,
STAT5A, STAT6, SYNE2, SYNPO, SYTL1, TBC1D17, TBKBP1, TBX6, TCP11L2, TCTN1, TEP1, THBS3, TMC8, TMEM150A, TNFRSF13C, TNFRSF14, TNFRSF1B, TRANK1, TSC22D3, TSPAN33, TTC12, TTC17, TTC21A, TTLL3, TUBG2,
TYROBP, UBA7, USP20, VMAC, VPS13C, YPEL2, YPEL3, YPEL5, ZBTB4, ZCCHC12, ZCCHC18, ZCWPW1, ZDHHC8, ZFP3, ZMAT1, ZNF251, ZNF449, ZNF827, ZSWIM8
